# nervous

Organism: Homo sapiens
Source: Harmonizome dataset Phosphosite Textmining Biological Term Annotations
Set type: biological term
Association: protein-biological term associations by occurrence of biological term in abstracts of publications describing phosphosite on protein
Measurement: association by text-mining

increased, skittish, behavior induced by stimulation such as handling, touching or noise (Mammalian Phenotype Ontology, MP_0008912)

Genes (158):
PXN, CDK5R1, PCGF1, STAT3, RPS6, BCHE, STAT5B, SYK, DPYSL3, CRMP1, ERMN, LPAR1, RTN4, MARCKS, NR3C1, PTEN, PRKRA, HSPB6, POU3F2, PTK2, KHDRBS1, MAPK3, RAPH1, RRN3, DOCK7,
SLC12A5, SLC6A3, PRKN, CASKIN1, SLC1A2, FOXO3, TP73, KCNQ2, KCNA2, PAK1, STMN3, FYN, NCAM1, NEFM, FAS, FOXO1, DCC, OPRM1, CDK16, KCNQ1, GRIA1, BAD, BCL2L11, TPH2, KCNC4,
CAMK2A, ADD2, PTPRT, AKT1, KCND2, MECP2, EGFR, MAPT, GRIK2, CAMK4, MAPK1, PTPRG, SGK1, PRKAA1, RPS6KB1, CREB1, GSK3B, PBK, EIF4EBP1, GSK3A, GABRB1, NTRK2, GRIA2, MBP, PAX6,
ERBB2, SYN1, NSF, POU4F1, RET, AKAP9, NR1I3, KCNC3, PGAP3, LEPR, LIFR, TP53, HCN4, BRAF, CFL1, TCF3, CACNA1C, PPP1R1B, DUSP1, DYRK1A, PTPN5, CHGA, CTTN, GRIN2B, RIMS1,
EPHB1, GABBR2, WASF1, AMPH, GABRG2, STMN1, NOS3, CSNK1E, SNAP25, CASP9, GABRB3, FOS, MPZ, CTNND2, NES, RASGRF2, SRC, RACK1, NTRK1, PLCG1, CDKN1B, FMR1, KCNC1, SCN2A, NME1,
ACIN1, SRPK2, SNCA, MAPK8, NF2, PDGFRA, CRTC2, GFAP, DPYSL2, GRIN2A, EIF2S1, LMTK2, RB1, GAP43, MAP2, VHL, SCN8A, PRKCG, PPP1CA, PPP1R1A, SLC6A4, NEUROG2, MAPK14, MARCKSL1, MAP1B,
OLIG2, NEUROG1, ZAP70, PPP2CA, L1CAM, CDK5, NDEL1, TRIO
